# nuclear matrix

Organism: Homo sapiens
Source: Harmonizome dataset COMPARTMENTS Curated Protein Localization Evidence Scores
Set type: cellular component
Association: protein-cellular component associations by integrating evidence from manual literature curation
Measurement: association by literature curation

The dense fibrillar network lying on the inner side of the nuclear membrane. (Gene Ontology, GO_0016363)

Genes (77):
- HAT1 (histone acetyltransferase 1)
- ATXN1 (ataxin 1)
- ATXN7 (ataxin 7)
- MATR3 (matrin 3)
- PHB2 (prohibitin 2)
- NCOR2 (nuclear receptor corepressor 2)
- OGG1 (8-oxoguanine DNA glycosylase)
- PML (PML nuclear body scaffold)
- ATN1 (atrophin 1)
- SCAF8 (SR-related CTD associated factor 8)
- GFI1 (growth factor independent 1 transcriptional repressor)
- RUVBL2 (RuvB like AAA ATPase 2)
- RUVBL1 (RuvB like AAA ATPase 1)
- PRPF40A (pre-mRNA processing factor 40A)
- PHF5A (PHD finger protein 5A)
- POLA1 (DNA polymerase alpha 1, catalytic subunit)
- SMARCAD1 (SNF2 related chromatin remodeling ATPase with DExD box 1)
- SATB1 (SATB homeobox 1)
- BLM (BLM RecQ like helicase)
- SRPK1 (SRSF protein kinase 1)
- TEP1 (telomerase associated protein 1)
- ALOX5 (arachidonate 5-lipoxygenase)
- MYB (MYB proto-oncogene, transcription factor)
- SMC3 (structural maintenance of chromosomes 3)
- ZNF350 (zinc finger protein 350)
- SFPQ (splicing factor proline and glutamine rich)
- THOC1 (THO complex subunit 1)
- KIN (Kin17 DNA and RNA binding protein)
- DNMT3A (DNA methyltransferase 3 alpha)
- AKAP8 (A-kinase anchoring protein 8)
- HLCS (holocarboxylase synthetase)
- CENPW (centromere protein W)
- CENPF (centromere protein F)
- PHACTR3 (phosphatase and actin regulator 3)
- RUNX1T1 (RUNX1 partner transcriptional co-repressor 1)
- GFI1B (growth factor independent 1B transcriptional repressor)
- SRRM1 (serine and arginine repetitive matrix 1)
- CLIC4 (CLIC family member 4)
- CHMP1A (charged multivesicular body protein 1A)
- ZNF703 (zinc finger protein 703)
- MEN1 (menin 1)
- SPTBN4 (spectrin beta, non-erythrocytic 4)
- DCAF7 (DDB1 and CUL4 associated factor 7)
- ERCC8 (ERCC excision repair 8, CSA ubiquitin ligase complex subunit)
- SNW1 (SNW domain containing 1)
- TGFB1I1 (transforming growth factor beta 1 induced transcript 1)
- ARFGEF1 (ARF guanine nucleotide exchange factor 1)
- KIF4A (kinesin family member 4A)
- TP53 (tumor protein p53)
- SPARC (secreted protein acidic and cysteine rich)
- YEATS4 (YEATS domain containing 4)
- NUMA1 (nuclear mitotic apparatus protein 1)
- AKAP8L (A-kinase anchoring protein 8 like)
- MAEA (macrophage erythroblast attacher, E3 ubiquitin ligase)
- NSMF (NMDA receptor synaptonuclear signaling and neuronal migration factor)
- TENM1 (teneurin transmembrane protein 1)
- FIGN (fidgetin, microtubule severing factor)
- NUFIP1 (nuclear FMR1 interacting protein 1)
- HNRNPM (heterogeneous nuclear ribonucleoprotein M)
- CASK (calcium/calmodulin dependent serine protein kinase)
- GHRHR (growth hormone releasing hormone receptor)
- NONO (non-POU domain containing octamer binding)
- MBD1 (methyl-CpG binding domain protein 1)
- CAD (carbamoyl-phosphate synthetase 2, aspartate transcarbamylase, and dihydroorotase)
- UHRF1 (ubiquitin like with PHD and ring finger domains 1)
- PSMA6 (proteasome 20S subunit alpha 6)
- GMCL1 (germ cell-less 1, spermatogenesis associated)
- RNASEL (ribonuclease L)
- ANP32D (acidic nuclear phosphoprotein 32 family member D)
- ZNF326 (zinc finger protein 326)
- PIAS4 (protein inhibitor of activated STAT 4)
- AHCTF1 (AT-hook containing transcription factor 1)
- JAK2 (Janus kinase 2)
- CEBPB (CCAAT enhancer binding protein beta)
- PRKCZ (protein kinase C zeta)
- CXXC1 (CXXC finger protein 1)
- PRKCD (protein kinase C delta)
